Transcription factor: PBX3 (PBX homeobox 3) (part 3 of 3)
Species: Homo sapiens
Database: TFLink, small- and large-scale evidence

Targets, continued:
KIAA2013, ZBTB18, TRAJ12, CWC15, AAAS, PSMA1, POU2F1, DGKD, POLR3K, GPAT4, TINF2, IFRD1, MRPL48, EHBP1L1, GPALPP1, NDUFA9, MORC2, ATP6AP2, CFAP251, PPM1B, PARP4, DNAJB14, PPARGC1A, DDIT3, AP2A1,
TXLNA, SPG7, XYLB, RAB8A, PHLDA1, HTATSF1, CCDC178, ZFYVE21, C8orf76, MYO18A, UBR3, PPIL1, UROD, ZMYND12, PAF1, SRRM3, ZBTB37, CALR, RNF217, RGS4, AGT, VEZF1, CHMP2B, EVI5L, FOXJ3,
SERTAD3, SLC35E4, TMX2, TLCD2, TPBG, CHD1L, BRCC3, KIAA1143, SYVN1, COL6A1, MDH1, ANXA7, SAP30, NDUFC2-KCTD14, ARHGAP24, CTNNAL1, ING2, PRRG2, FAIM2, NELFA, CFL1, VMP1, GOLIM4, TNRC6C, IRAK1BP1,
NUDCD3, PIP4K2A, CLUL1, CHCHD7, HSPB3, YBX1, TRAPPC3, MORN1, FLT1, SLC46A1, CASKIN2, ZDHHC18, ZNG1E, VLDLR, CALD1, ABCC4, ATF7IP, GLIS1, TYSND1, KIF9, TBC1D12, FREY1, TRAPPC6A, ZSWIM1, SERPINE1,
FAM177A1, ACOX2, FARP1, RRP9, LSG1, ULK2, INTS5, HYCC2, DDX46, NDUFAF4, TRMT44, PCYOX1L, POLR2I, FOCAD, CPLANE1, FASTKD4, TFPI, SPRYD3, TMEM63B, NEK9, SEC24A, MRPS31, SIX2, LATS2, DHX38,
WTIP, SHTN1, PLEKHG4B, ZNF724, WHAMM, DPT, ZNF385A, UBXN4, IP6K2, BATF3, TEDC2, CFAP53, GDF11, RELT, CATSPER1, ZNF704, SMAD7, FBLN2, YIF1A, DENND4A, GLRA3, AASDH, SIRAL2, NDUFA10, ACTN3,
MRPL51, TXNRD2, PFN1, SCN2A, MAP1LC3B, MYBPH, EN2, PHOX2B, MINDY1, TIMCC, TLE5, SMIM19, DPM2, CSGALNACT1, NEK7, RNASE7, EARS2, PLEKHA3, RABGAP1L, IRF2, JMJD6, STK4, NTNG1, RPL11, LIMD1,
VEGFD, ITPA, SLC6A12, RRP36, RBBP4, GANAB, AK6, SLC38A10, MAPKAP1, PAQR4, CITED4, KIF17, ELAVL1, ZNF81, GPHRB, ZNF251, ANKMY1, DCAF5, SLC26A4, CMKLR2, CDKN1C, CHD3, FUT8, MAP2, ATP11B,
PTTG1, OSGEPL1, ORC3, PCYT2, MEGF9, COL21A1, SLC38A8, CRYGN, CCDC7, ATP2C1, DBI, PRPF40B, NCALD, ANKRD12, RAD9A, LRRC7, PTEN, TLN2, DLGAP1, SYT1, MC4R, GRIP1, NOC2L, FKBP5, BCL3,
RBFA, PROSER2, RPL17-C18orf32, FGD6, PPP1R18, MOB3B, GPR155, ZNF805, SACK1D, RARS2, PKHD1L1, NLE1, ANKRD23, VPS28, AP4M1, ETV2, WNT3, LHX9, TXNIP, IFT172, ZNF740, IRS2, PLIN3, ATM, NUP54,
LRBA, PCDHGB7, LRATD1, ADAMTS18, PPA2, RNPC3, CLTB, SKAP2, POU2F2, RGS12, ATF5, SNX10, ARL2, FN1, RPIA, FADD, ZNF623, LPCAT3, PYURF, NBL1, JPH1, IRX5, TTC19, DHX30, H2AZ2,
SRXN1, ENO3, PLPP5, ZNF687, ACOT11, MYL5, VSIG1, TCAF2C, STYX, FOXN3, MAPT, LMOD1, DRC12, RAB11FIP2, ERGIC2, UBE2J2, BCAR3, HINFP, ARG2, RXRA, MPP2, FAM3C, TCP1, URB2, MPI,
CSDE1, WASHC2C, RPL17, ERCC4, RSRC2, MYL12A, ZDHHC24, MED13, SCARB1, DALRD3, PSAP, LNX2, PLAT, PSTK, SSR1, RECQL, FGF9, LGR5, MMUT, CAD, TMEM71, ELAVL2, NT5DC3, ZPLD1, ZNF674,
HPCAL1, KIZ, LMAN2, KIF21A, PXN, ANO10, ZNF431, IQCC, PPP1R9B, RUVBL2, IRX2-DT, ARPC5L, DELE1, ETFBKMT, TM9SF3, TDP2, UNC5C, PRKDC, PDZD2, B4GALT6, NPM1, MRPL36, ATAD1, GPN2, ZFX,
CTNNA3, ATAD3B, CNOT6, KCTD18, MGAT4B, TPRN, NXF1, SGCZ, ZNF746, RP9, USP5, APELA, NR2C1, RHOBTB2, NEMP2, TNKS, DHX36, SBNO2, ZNF788P, NCBP1, CD36, MCM4, TSSC4, NAA40, C19orf47,
RHEB, PRR7, MGAT1, TMED4, KRCC1, NOTCH3, CLGN, DMTF1, EPAS1, TARS1, TIGD6, RAB39A, PIK3CG, IPO4, CHPF, NVL, CCDC89, WDR7, ADGRF1, PHRF1, AP1AR, CEP95, THAP4, TRIAP1, LBH,
HDGFL2, SLC41A2, MIOS, NPLOC4, IDH1, NXT1, POLR3G, TEX38, RBM4B, ZNF211, COL3A1, DNAJC2, PRELID3A, ATP5MK, RHOF, UBR2, NUDT21, TTC33, MYLK3, USP45, UCP2, MTHFD2, TEN1, RASAL2, MMADHC,
ANK2, MTUS1, RALGPS1, OBSCN, GPATCH2L, CS, ACTG1, CALY, UQCR11, AOX1, SLC41A1, PDE2A, SEC23B, PHF14, IFI30, CNPY3, LRPPRC, CRLF3, PRKACB, USF1, RPL22, ZNF780A, CTNND2, VPS72, WASHC5,
THUMPD1, GTF2B, FAM193A, PRAME, TMEM218, ATP6V1B2, ZNF775, POC5, SPATA6, TSPAN19, TIMM44, IRX3, YRDC, ZSCAN20, TANGO6, PSMD6, HDAC11, MAP1A, HNRNPH1, SYNPO, WDR49, UBTD1, MAGOH, SASH3, CTNNA1,
ZNF66, CTU2, STX16, GALT, IRF2BP1, COA1, RWDD1, ANKRD26, UMAD1, PIGB, ME2, DOHH, TTC39C, NEXN, IMMT, NUSAP1, RPS20, NTMT1, CYP3A5, ATG16L2, TMEM41A, RABEPK, KCNN3, DAB2, ECI1,
GRHPR, AKAP8L, RC3H2, TCTN1, CHSY1, NUFIP2, BCL2, DGKG, H4C1, DLG4, WIPF1, MAML1, HSD17B8, HNRNPH3, PLAGL1, CEP85L, AMZ2, CDC20, FRRS1, MDM4, NR1D2, PPM1G, TEKT3, HSD17B7, ENTREP3,
CCDC159, RBM17, SPTBN1, MBLAC2, CAV1, ATP11A, CLDN6, TOMM40, BICD1, RAB1A, FHIP1A, JOSD2, PAXBP1, DNAH2, CENPS-CORT, GTSE1, SOX9, RMND5B, ZEB1, NLRP3, MEIS2, SELENBP1, NIBAN2, RPS9, HIGD1A,
DCUN1D2, C22orf31, EPHA2, VPS53, PTPRE, FGFR1, USP21, CDK13, ELK4, MRPL17, KIAA0513, MAPK3, ARID3A, CCDC28A, PDXK, RPS17, EPHX1, B3GALT2, REPIN1, DTNA, CYREN, LRMDA, RAC1, USP39, ZNF276,
ZFPM2, RNF167, MRPS33, OCIAD1, MTHFD1, ASH2L, ACADL, PNPO, TMEM168, VPS41, SRP19, FOS, CHCHD5, HLA-DMA, FIGNL1, ZNF768, PRIMPOL, TRERF1, LZTS1, EAF2, RNF185, OGDH, MCEE, ANKRD37, CAMKMT,
CLCN7, TUT7, ATP5F1E, POLRMT, CCDC61, ASCC2, PXDN, JCAD, ALG14, WDR24, SUGCT, UBTF, CASZ1, DNAJC16, SPATS2, MRPL9, SRP9, SRRM1, PCSK5, NGDN, RPL31, EXD1, AGO4, TMEM14C, H2BC26,
RBM45, ORC6, CD72, P2RX6, UGDH, QPCT, SHPK, ADAMTSL1, ZNF114, ERF, APPL1, RHOC, NDST4, ZNF691, ERG, RPS6KA2, AP1G2, METTL13, CALCOCO1, CAPS2, CTC1, LGMN, TFEB, GABPB2, E2F3,
RSBN1, PRR11, SMG8, SMAD1, GLB1, CASP9, ITGB7, PLCL2, OTULINL, CFAP45, RAB11A, BRIX1, ENTPD7, ZNF398, MNAT1, NELFE, KLHL23, SCML1, ZSWIM4, RAB2B, ZDHHC4, SENP1, MTBP, POLR3B, CRLF2,
RCCD1, MFN2, SLC2A11, KNSTRN, RFFL, FDX2, THY1, DIPK1A, TRAJ31, UTS2, MPV17, ALKBH1, GUCY1B1, MIDN, MASP1, CIITA, NBPF12, SOX6, CHM, TMEM209, KISS1R, FAM111A, YTHDC1, C3orf38, IER5L,
YIF1B, MAGI3, P3H1, CDK5RAP2, SRGAP2C, ZNF574, SFRP1, ANXA11, MED29, RPUSD3, SYNCRIP, DNAAF5, KDM7A, BANF1, NDUFC2, FSIP1, NPTN, NUP155, C11orf98, SPRY1, FAM53C, LRRIQ1, CFDP1, C4orf36, RGS1,
SNX32, TRIR, UBE3A, PHF20L1, POFUT3, SEC22B, MTHFD1L, BLTP3A, ZNF181, CDK10, BCR, BBC3, CPSF4, KCNAB2, ABCF3, RPRD1A, TMSB10, STAT6, MCM7, SMIM1, SKA2, DNAH11, MTG2, CLSTN1, MRPS5,
SSBP3, GGCX, ARF4, HGSNAT, LTBP3, IAH1, SSR2, BRF2, ADAMTS10, CLMP, CCDC192, IMMP2L, TENT5B, CUL2, HBP1, RPP30, NTRK1, DDX56, ZZEF1, TPMT, NOP58, IER2, RYBP, SLC35A4, GATAD1,
RPS15A, ATP11C, SREBF2, ANK1, SFT2D2, DBF4B, LIM2, PSORS1C1, EXOC6, B4GALT7, ERI2, BIRC2, EPN1, ERMN, SLC4A1AP, ST3GAL6, RAPGEF1, CAMTA1, PIM1, ZNF700, MPND, LARGE1, SZT2, MYO10, ANKDD1B,
FAM76A, RABGGTA, SAE1, CDK2AP2, ZFC3H1, TIMMDC1, EPHB4, JRK, TACO1, KCMF1, CCDC174, ALDH3A1, CEP97, ATP10D, GSDMB, GABRA1, SOCS6, SLC66A3, HERC4, SAMD11, SLC35E1, SLC1A4, ZC3H14, ZSWIM3, ZBTB3,
PLK3, HIF3A, CEP44, KMT2C, TSR2, TFDP2, ACTR1A, GPC5, FRMD1, CNNM4, SRP54, FLOT1, ZNF235, CNOT1, TTBK2, B4GALT3, VPS29, RPS6KB1, MCUB, AQP1, PSMD7, ST7, SPATS2L, SLC2A1, CETN3,
MAZ, SASS6, UBXN11, HSPB1, GNB5, VCP, PLEKHA8, ZNF732, PTPN11, TIMM29, CCNDBP1, ZNF675, FLNA, SLC11A2, IBTK, DLG1, ELF2, YPEL4, CXCL3, EDEM2, TMEM184B, TSPAN33, PRSS53, MTR, SMARCC2,
GALNT9, TOMM5, RLIM, TPRKB, PABIR3, ZC3H12D, RTEL1, ADAM9, ZNF397, LIMCH1, DPYSL2, DAG1, DESI1, TPT1, CELSR2, SMIM10L1, SYCE2, CTSD, UBAP2, EMSY, ZBTB45, ITGB1, MAGEC1, PUS1, ABCG2,
ORC2, PRMT2IP, ZNF257, CNOT11, CAPN12, ATXN2L, TBC1D8, RAB3B, HMGA1, TMSB4X, WSCD1, YPEL5, STX17, PPP1R37, CLCN6, ATRN, SYS1-DBNDD2, STARD9, C9orf85, CRYL1, NME6, KDM3B, TEX261, SLC7A7, TRABD2A,
KSR1, TUT4, MNMIP1, SH3RF2, THADA, ASCC3, SOX11, SOCS7, TSHZ3, NCOR2, ABL2, GABARAPL2, KDM5B, NADK, DOLK, PRR22, SHKBP1, MYL11, TPM1, IRF8, XPR1, CPSF2, KIFC1, EIF2A, ATP5PF,
XIAP, SLC35A1, CNPPD1, HIF1A, CPVL, C1orf105, TNFSF14, MADCAM1, PARP9, BICRAL, TNRC18, CADPS, XPOT, GLIPR1, HACE1, AGO1, LNPK, SEPTIN5, NAV3, TSLIG1, HCFC2, BCL2L11, PPID, ANGPTL1, H2AC20,
BMF, EDC3, ABCA12, IGFBP5, VAMP3, UBE2E1, BCL2L13, HNRNPF, ABCG1, CSNK1A1, ZP2, CNP, MGP, ZBTB47, RELA, CTSC, EPHA4, METAP2, KTI12, C21orf58, LYPD3, RBM3, PGS1, NMNAT2, NUFIP1,
RAD51D, ZNF35, DNAJC24, CCDC57, ABHD17C, CHMP3, COMMD6, PIERCE2, BCO2, HMCES, C5orf63, DDX21, DTYMK, SLC4A8, SLCO4C1, NME5, H2AC6, CMTM6, CAPZA2, ZNF101, MCOLN1, SAYSD1, MZF1, ALDH3A2, HGS,
KLHL7, RPL39, ANKRD62, PPP1R12B, LYNX1, RHBDF2, ALDH1A2, SLC20A2, SLC33A2, WRNIP1, MTIF2, PNN, FOXC1, TSLP, SULF1, ITGA7, ZC2HC1A, PPP2R5C, LIG1, SNX1, ALKBH5, THUMPD3, ABCC1, LAPTM4A, DNAJC7,
ATL2, ACSS2, ANKRD22, SNX27, PAG1, FAM229B, SLX4IP, AJAP1, BFAR, TNS3, SLC4A4, SEPTIN11, L3MBTL1, AIG1, NALCN, AKR1D1, TYRP1, PAFAH2, YWHAH, CDK17, SOCS5, MTMR12, SYMPK, DCTN3, LINC02961,
NECTIN3, UQCRC1, TGFBR1, H2AC4, BHLHE40, VANGL2, PTCRA, MTFR1, CEP170, GAPVD1, CFAP36, STX2, LGALS3, GGH, ACBD5, ELP4, CFAP61, ZNF678, TMUB2, ZNF493, PDCD2, CCN1, INTS2, ZKSCAN4, KLHDC10,
DOC2A, COL8A1, IKBKB, TRMT6, SNX8, TSPAN12, TRPS1, USF3, ADGRV1, HTT, DR1, PHF1, UQCC1, B3GALT4, ATXN1, ZNF695, ADCY9, SLC16A1, SMIM7, PDPK1, VPS25, KRAS, TRIM11, C17orf100, H2BC11,
ZNF761, CPEB4, CC2D1A, ANAPC13, MON2, MARCHF2, CFL2, OSMR, ACOT7, ZRANB3, AP2M1, PRELID2, AKAP10, ZFP69, XAF1, PAPPA, EMC7, ZWILCH, ZNF212, TNFRSF17, NUP88, ZNF787, GOLT1B, NDUFAF5, ZNF3,
ANAPC10, ITK, ZNF563, SPOCK2, AVPI1, MAD2L2, XRCC6, HEY2, PAPSS2, OSBP2, STK3, GAS6, CKS2, U2AF1L4, SNRPB, SIGIRR, PPP2R1B, MARCHF10, RIPOR3, CDK20, ZFP41, ARHGEF9, MRPL20, SLC9D1, SF3A3,
ZNF316, PHF21B, ARHGEF12, NAA15, SLC39A14, TOE1, STPG1, PDXP, TMCO1, ADNP, OXCT1, LARP7, PRPF38B, ATP5MJ, UPRT, ATAD5, GOLGA3, CTR9, RPS28, AKR1E2, TRAJ27, EFTUD2, C19orf73, CASTOR3P, LAMTOR5,
FYRD1, CMIP, TLE6, RPAIN, DBP, GART, HDAC7, DEAF1, NOPCHAP1, BZW1, RDH13, TRIM55, DNAJC13, TNFSF4, OSBPL11, FLYWCH2, ZC3H3, SNAP47, CCDC8, ZPR1, PMS1, CD44, PITX2, LMAN1L, NUDT6,
CDCA7L, NEU4, PDGFRB, ARHGAP19, CCL24, SLC30A1, COPS5, CEMIP2, GABRA2, OAZ1, ZNF384, KMT2E, RNF141, FOXP2, MAN2A1, RFX3, UBE2H, ROGDI, PEX16, ZC3H12A, RPL36AL, MKS1, SLC66A1, KLHL18, MORN2,
OGDHL, THEMIS2, FOXL1, CNKSR3, EED, MIA, RALB, ANKRD16, SARNP, LMO4, DNAL4, RPL36A, CD3G, TGFB1, MED24, TBC1D8B, EVL, WDR20, PPP6C, SAV1, ZNF681, UGP2, LIMK2, MYOM3, H2AC12,
GNB4, SHC4, RERG, ZNF280D, TMX4, VEGFA, STAT2, RREB1, MFAP3L, EPG5, PGK2, SPACA6, DUSP6, PSMD12, UBASH3B, ONECUT2, CWF19L1, NUP188, ZNF503, GNAT2, MN1, FAM204A, COL16A1, HILPDA, RNF6,
HSF2BP, PRADC1, CLK1, JAK1, RAI14, UVRAG, AKAP7, TMEM131, SCN5A, ERVK3-1, TMEM214, PRPF4, GPHN, BMERB1, RAB3IP, KRT7, ARHGAP4, DMXL2, EPC2, GINS3, ZC3H6, ARF3, ZNF552, MAPK1IP1L, TUBB3,
DDRGK1, WDR36, FAM168B, UBXN2B, TNS1, CASP2, SNRNP70, KHDRBS1, MTARC2, UBA5, PCBD2, RGMA, SPCS2, FAM219B, STARD7, ZNF497, TMEM230, PAK4, SEC11A, OARD1, CCDC59, NCOR1, BCL2L12, CYB561D1, POLH,
LHFPL2, GAP43, MT-ATP8, CORO7, STRIP1, ST6GAL2, SLC16A4, SLC49A3, ATP13A4, ZNF721, TIMM9, MAP3K7, MZB1, LRRC28, ZBTB48, CUTA, TBX21, MGMT, PLCH2, HAS2, AFAP1, SSRP1, WDR4, MTMR10, TUBB6,
NFATC4, ASAP1, CCDC28A-AS1, NUDT15, SMARCD2, MTSS2, CDON, LDB3, MRTFB, ZNF624, ADGRF2P, YJU2, CAMLG, ZCCHC24, UBXN1, C15orf40, SH3BP1, YJU2B, ZNF92, C2orf15, DCK, ZBTB8B, MPP7, RSRC1, PPP2CB,
FGF1, SLC22A15, MEF2B, DOCK11, BNIP1, ARHGAP45, CHMP5, DEGS2, HDX, LOC100505841, SCAPER, GPR85, ALAD, EIF4G1, COPS4, CNR1, NEIL2, CD34, LIFR, TBC1D16, NCKAP1, FXN, UFL1, SLC35D4, SLC38A9,
ABLIM1, NIPSNAP1, TDRKH, SNX6, COL5A2, TRPV2, NBN, DMWD, TAOK1, DCBLD2, HYKK, DOCK4, ASB2, RAB6A, NIT2, DENND5B, APOBEC4, ZNF595, PIMREG, STX5, ETS2, GIN1, SGTB, EVA1B, B9D1,
COX5A, PLEKHB2, CCNL2, FNDC3B, PTOV1, ATXN1L, CRYBG3, SLC8A1, ERLEC1, SETDB2, PPP4R1, RNF43, KANK2, CHRM5, STAG3, VSIG10L, PDE4B, NKAIN1, GID4, KCTD8, NPM3, NOSIP, WDR70, MTMR7, OTUB2,
KDM4B, BUD23, ULK3, UQCRH, SNU13, EPHX4, UEVLD, ESCO1, ACTR2, SOS1, FAM76B, SYT6, ZNF738, PDLIM1, RPL36A-HNRNPH2, ERGIC1, TRIM33, MRPL46, ZCCHC10, PRPF18, EXT1, CARD19, EDN2, ATP6V1G3, STARD6,
KDM3A, TIMM17B, CC2D1B, PLEKHG2, KMT5A, KLHL24, SKIDA1, SCO1, LRRTM4, TMEM154, PIK3R3, ZNF138, ATP6V1H, PDE4A, CCDC12, RPL10A, CYP39A1, ATP2B1, ATXN7L1, SAR1A, PSMD8, SSR4, PEAK1, CHN1, CAND1,
FAM227A, MARCHF5, RHBDD1, BMI1, PDZRN3, ZNF496, APRT, TMEM126B, YOD1, DCLRE1B, ZHX1, C12orf76, WWTR1, ISL1, OPN4, DHX16, CYP51A1, CRADD, GBX1, FHOD3, SNX13, SFTPB, COG2, LAPTM5, BPTF,
ANXA13, FAM107B, CCNG1, RNF4, TMEM134, GOPC, FAM167B, CAP1, GIPC1, EVI2A, CTIF, LIPH, MICALL2, STMN3, ZNF77, NCAPG2, BCLAF1, AGFG1, ZNF391, FKBP8, ECD, GADD45GIP1, TTC24, CYFIP1, S1PR1,
TBCK, PIR, PDE8A, FEM1C, PIK3CD, PFN2, NDUFB2, SH3GLB1, TRIM27, PCDH15, OSBP, ST6GALNAC3, RNF31, SELENOK, ZNF90, RAF1, MNDA, LPXN, CDK4, PHKA2, SNW1, SLC29A1, CCDC121, NOP56, IFT80,
SLC61A1, UTP18, ALDH4A1, PRCC, CBX4, ITM2A, ESF1, MEMO1, NUP58, C2CD3, PCF11, CCNY, ATG16L1, VAV1, CCDC141, TAF10, F3, RETREG3, SH2D3C, SLC25A25, NUDT1, FAM133A, CXCL8, MCM9, ARID4B,
POLG, TK2, PRSS23, PALMD, NFE2L1, ATP1B3, GPR132, PRDX1, C18orf54, UBXN7, ANKLE2, MRPL18, NME7, CACNA1G, KCNH2, BLTP1, PLP1, ACAD11, TKTL1, ZNF519, ERRFI1, STK32C, RRP12, DPY30, NDRG1,
GPATCH2, TSC22D1, ICMT, FADS1, SUSD1, ARHGAP32, DRAM2, ATP9B, RLF, ABHD17B, OSBPL6, RARB, LDB1, FBXL7, PRPF38A, SGSM1, ZMYM1, EML6, HNRNPDL, BMP2K, SCAMP5, MAP7D1, ATXN7L3B, LRRC49, SAC3D1,
VWA8, KLF13, LMX1B, ACAA1, AKIRIN1, GATC, ODAD1, PPP1R10, RABGGTB, GOLPH3L, ZNF142, ZNF554, EXOSC8, SLC39A10, NCK1, CLP1, RFNG, PTPN1, IGSF9, USP1, LLGL1, CKLF-CMTM1, SPECC1L, AK2, SSBP2,
ZNF85, LOXL2, NEUROD4, PET117, BRCA1, PSME3IP1, TMEM38A, RUNX1, UBE2S, GINM1, POLR2H, TSGA10, NAP1L3, ARRB2, NEIL1, PCDH7, FHL1, MTCL3, ZNF524, FAM216A, CLSPN, ZWINT, BMP5, LRRC8D, NOP14,
AXL, NEGR1, NARS2, ADGRF4, COXFA4, GADD45A, ADO, MLF1, AARS1, DERPC, INPP4B, PRMT9, THBS4, RBM48, SKIL, UQCC6, FAM162A, NDUFAF1, PSMG3, CD74, DOP1B, TMT1A, PARS2, RSPH1, STARD8,
MRPL12, IDNK, ANKRD33B, TLX2, COL9A2, POLD3, PDHB, CEP164, AURKAIP1, LONRF1, PCNP, SNX15, FDPS, VIM, SMAD4, ACSL4, CD151, NFIC, GAB1, HIVEP3, STBD1, PRPF40A, COX17, THOC1, MT-ND4L,
TBCE, FRMD4A, ATP1B1, MRPL37, KLHL2, RRAS2, CRELD1, CXorf38, TREX1, HPD, ARHGEF18, SAAL1, CDYL, ZNF430, NDOR1, KRABD5, IL18R1, SHARPIN, FANK1, DBNL, STAG2, LRRC63, LIN52, USP2, SAPCD1,
GUCD1, ZNF395, SPAG9, FARP2, ALG2, NAP1L6P, TOMM40L, ZNF730, TULP3, SYT17, DIXDC1, DONSON, PRG4, PIK3CA, NT5C2, WDFY1, HAGHL, TRAJ35, CPS1, ZDHHC9, SHOX2, CHUK, ETV6, CEP70, ZNF608,
CCDC88A, IFTAP, KANSL1L, DORIP1, AFF4, RSAD1, RSPRY1, HOXD8, MIDEAS, SDC4, UBE3C, GOLPH3, IGF1, TGFBI, OCRL, BTF3L4, HFE, GNG5, SELENOF, ARHGAP1, RPL18A, MICOS10, VPS13D, RAD1, OTUD5,
CSRNP1, GTPBP6, FNDC3A, P2RX4, HSD3B7, STRADA, ANKUB1, POLR3E, PAM16, CAMK2B, MED18, RBM34, ERCC2, MAP3K13, ARHGAP26, BSG, MAN1B1, GNA12, RRP15, MYADM, SRSF11, NAB1, IGLV3-16, DGCR8, FBXO43,
FGF7, APOC2, C12orf57, MCM3, EXOSC3, ANLN, MIS12, DTNBP1, DRC8, ZNF441, SUN2, UCKL1, SLC35E3, LIME1, REPS2, RRM2B, POGLUT2, GATA6, STT3B, PLCH1, JMJD7, CCDC78, ZNF630, CAB39L, KLHL41,
MORF4L2, CTSB, ALDH3B1, DNAJB11, PRKCD, CELF2, CASTOR1, NFAT5, UTP6, NAXD, TCOF1, MAP2K6, RUNX1T1, LRFN4, TRAPPC14, ESD, GFPT2, ELAVL3, HOOK2, PRSS12, ELAPOR2, MACROD1, CASP5, RIT1, UBE2QL1,
ACYP2, VPS9D1, BTAF1, ATP6V0D1, ARL14EP, STARD4, CGREF1, EPS15, EHD4, GOT1, GSK3A, GCNT3, SSR3, ZHX1-C8orf76, DDB2, CSF2RA, LRRC37B, GGA1, MGAT4C, ZNF837, TBC1D2, CLDN2, UHRF2, LARP1, CCL7,
RBAK, TP53INP2, MTTP, SP100, PICALM, H2AC21, MTLN, PPEF1, TRMT10A, CDH12, RNF144B, PRDM7, STMN1, SARS2, UNC119, SERPINI1, IQGAP1, LYRM4, PHF21A, CACNB1, EPHA3, STK10, HSPH1, ZDHHC17, DNM2,
PLEKHH1, RBFOX2, STX4, CROT, SCG2, TRMT2B, BIRC3, VPS36, BLVRB, IST1, TGFBR2, ZNF670, DCN, LRP5, MAPK6, GNPTG, ROBO4, IFT140, ACYP1, CSNK1E, GPR137, NEURL3, EYA3, ARL2-SNX15, SPIN4,
SAXO1, SLC16A2, SETD7, RAD21L1, PTDSS2, CINP, MCTS1, SMPD4, COMMD3-BMI1, THAP5, SLC45A2, GTPBP1, ZER1, APOL6, RBM12, CCDC74A, CENPX, SCAF11, RIF1, NACA, RHBDD3, SYNE2, SAT1, ENO1, SEC14L5,
SPRY2, PRPF8, LMBR1, RNF19A, COLQ, SKIC2, FXYD2, HES4, CYGB, SSX5, CHRNA6, GDAP1, ETS1, MC3R, ZNF550, MICOS13, CCDC86, DDN, PIP5KL1, SEH1L, HMBOX1, BTBD1, ZFY, MBOAT7, LARP4,
BOD1, KLRC4-KLRK1, TMEM144, TACC1, VMA21, ULBP2, NHSL2, PLEKHM1, SEMA4A, DPYD, RAB3GAP2, MFSD1, SEC31B, FSIP2, TBC1D10B, GPN1, MARCHF8, DHTKD1, SYDE2, ZNF785, DCAF8, RASGRF1, CBLB, HCFC1R1, TMEM63A,
BAP1, ST18, SERTAD2, WDR81, SNAPIN, PLEKHH3, WTAP, ATP6V1G2, TSPAN10, AMOTL2, PDSS2, CWC27, TTC9, PRR34, CCDC150, RPSA, DNAJC5, PPM1L, MAP3K9, LSAMP, LRIG3, CHD4, WDCP, ZNF23, UQCRQ,
CNEP1R1, PCYOX1, DPF1, PLS3, PAK1IP1, ZNF609, ASPHD2, BEX3, SEC13, GAA, SLAMF9, PEX39, CLYBL, SYNE1, MITD1, CDT1, NPHP4, H2BC4, VPS45, UBA6, TIMP1, TTYH1, THAP8, C2orf76, COX16,
RPE, ASAH2B, ORAI1, FAM114A1, ST6GALNAC2, WDR1, ALG10, PMF1, CORO6, IFT88, MAPK7, MANF, ELL, RIC8B, PTAR1, DNAJB5, TRAPPC3L, CYP2R1, SLC45A4, PPP1R3C, SH3D19, PLCXD1, NAPA, SLC6A9, TAF2,
TAS1R3, SPPL2B, ZNF780B, PITX1, PIGN, GLI2, HYI, JDP2, GPSM2, LZIC, AP3B1, JOSD1, RRAGC, FLYWCH1, KCNQ2, RAB3D, PNPLA7, DNAH17, DEPDC5, FNDC5, SLF1, ANKRD36, RPL10, THSD4, TRUB2,
HMG20B, PDE7A, CLN8, ESPL1, DGLUCY, NEK1, WDR87, WDFY2, PPP1R15B, NAALADL2, PREPL, DUSP23, PEF1, APTX, NGEF, CHD2, KLHL3, SIN3A, TRBV30, ATRIP, GPD2, ROBO1, LEMD2, AFMID, NAA38,
TCERG1, CRY2, SIAH1, SECISBP2L, BORCS8, LBX2, TAGLN3, RARS1, BCL9L, TCEAL8, IFRD2, OR2F2, TXNDC15, MFAP5, KBTBD2, WDR47, TXNDC16, ENPP2, DISC1, EIF4B, FBF1, LAMA4, ANOS1, ZNF792, ADM,
MYH10, POGK, CHPT1, ZNF839, GTF2H4, PPP1R35, HDAC3, MEX3B, TSLIG3B, GBP1, PRAF2, TMEM9, ZFYVE26, PTK2, RUNX3, ZMYND11, TMEM127, CLK3, LIN54, TIMM50, SND1, CCND1, SMIM26, DAXX, ZNF559,
CYSLTR2, CIC, SLC25A4, SERTAD1, R3HCC1, ZCCHC2, QRICH1, EIF3E, KLHL12, MT-ND6, DNAAF3, NCOA1, EIF5AL1, PTPN13, NOTCH2, SPATA1, COMMD1, NFE2L2, CDADC1, UBR4, SRSF7, S100A2, DRAP1, LIN7B, GNA11,
ANAPC16, ZFTRAF1, SNTB2, FUT3, ZNF346, TSN, HEATR1, PIDD1, GGA3, PIK3C2B, IL17B, EBNA1BP2, HEMK1, RPS14, SATB2, STK35, CDC5L, NOC4L, TEX14, ZNF548, LGALS9, LSM5, DGAT1, SLAIN2, STAMBP,
OLFM1, PDCD11, ABCA1, CCAR2, DEFB132, VKORC1, GFRA1, ZNF461, BRWD3, TIMP2, SUPT7L, SLC71A2, DOCK2, AFG2B, CCDC137, HOXA13, DYNLRB2, FBXL17, CADM2, GPR3, TRIP4, FUBP3, SLC25A33, ANKHD1, VRK1,
PARD3, EIF4ENIF1, WDTC1, MEPCE, HNRNPD, RCOR1, KCNJ5-AS1, NR1H2, CIRBP, ZC3H18, JSRP1, FLRT3, SMURF2, TSPAN15, NPAS1, DNAJC25-GNG10, BCAS2, RSPH14, CCDC24, FNIP2, RASGRP3, WNT2B, KCTD1, ZBED5, TRAJ53,
HMOX1, DPCD, ARHGAP18, MYOT, PARVB, SKP2, ITSN2, SYT7, APOA5, RGS10, TSFM, HRH1, DIS3L2, CPNE2, LAMTOR3, STK11, ARMCX3, NR1H3, MARCKS, BLTP2, PSMB11, GPX4, ZNF513, P3H4, RAB35,
ARNT2, ZNF770, LMOD3, ANKHD1-EIF4EBP3, CENPK, TMEM138, MROH6, PSMC1, ATXN7, ABCC5, ZNF638, NSFL1C, TRPC6, ZNF766, ATXN2, STAMBPL1, MCF2L2, ARHGEF25, HPS4, CHRAC1, ARGLU1, LANCL1, CCDC107, PCGF5, CDC42,
PLK1, VAV3, KAZN, C1orf52, RPS11, CCDC85A, NRDE2, CPQ, LMTK1, BMAL2, RECQL5, HERC2, HS2ST1, MAPK10, RPL37, FAM50A, ZDHHC13, LIMD2, DDX54, TARBP2, CRTC3, TTLL5, NSMCE1, TCF7L2, DIP2C,
MRPS18B, MSI2, PPP3R1, EPGN, POLM, UNC13D, PITPNC1, INTS7, EIF2B4, TIMM13, COL18A1, REXO4, SMYD1, PPP4R3A, POLR2A, BCAP29, COPS8, OSBPL5, FABP3, P3H2, RO60, ATXN3, CENPT, PEX5, MARK4,
POU4F1, TARDBP, DPH6, IRF7, ZNF580, FNBP4, ZMYM5, CYB5B, FCHSD2, UMODL1, KAT6B, SC5D, H1-4, GSK3B, WDR31, TNC, PTPRH, ADARB1, DET1, SRP68, VKORC1L1, RBL2, PBX2, TMBIM4, CCNB3,
ZBTB1, CACNA1C, EXOG, CKAP2, LIAS, PHLDB1, SACK1E, EDEM1, ZMYM4, GALNTL6, SWT1, ORMDL2, ETAA1, RHBDD2, TMCO6, AZIN2, ZNHIT2, SELENOO, HSD17B2, NRAP, STING1, TNRC6A, SELPLG, HSF2, GXYLT2,
SLIT3, FAM149B1, BHLHE41, MACROD2, SLC75A1, LTBP4, INPP5A, SLC25A30, TNFAIP2, COX7A2, HSP90AA1, MRFAP1, RAP2A, RBM22, PTP4A2, C1orf53, ZNF341, TLR5, VPS26C, MTMR11, ANKZF1, TBC1D32, C22orf46P, RPS10-NUDT3, RCN2,
EP400P1, ATP1A3, DENND4B, TSEN2, PPA1, FLRT1, SRPRA, SSBP4, RPUSD2, OCIAD2, GLUL, C1D, TGFB2, MITF, POLR1E, SAMHD1, RMDN1, SLC35B2, OS9, TMEM62, COL8A2, SEC63, SNRPE, DPY19L4, EEF1G,
INTS6, RNF187, BICD2, RGS2, IRX2, ARL2BP, MFHAS1, PLA2G15, COPE, FPGS, PIK3IP1, STIMATE, MUL1, DDX50, TCEAL1, NHSL1, LETMD1, IL11, MCCC2, PLCG1, ZGPAT, ZNF569, FOXRED1, PGAP6, RALY,
PBX1, SLC25A38, C6orf120, BCL9, COG4, BTG1, AMH, PLA2G6, CPTP, MAN1A2, PCID2, COX19, COIL, TOMM22, ANGEL1, WDR25, C5orf67, ZNF451, POU2AF1, JUND, CDKN1B, RHOT2, TAF11, FKBP14, MRPL39,
PRRC2B, BDH1, ZNF577, ZBTB35, ATG5, ABHD17A, SUN1, THNSL1, KDM6B, PIBF1, RNF13, CFAP20, NF1, DNHD1, FGFR2, MSN, RBBP8, KLHL13, EEIG1, RUNDC3B, UTS2B, MARVELD3, MGST3, METTL2B, CFAP410,
CBX5, CD37, DST, FARSA, SLC39A1, CCDC51, CASP6, SLC25A19, CAPRIN1, RAP2C, TMEM8B, NPTX1, EPS15L1, MID1IP1, PYGO2, MSS51, PDZD7, NUDT4B, APOL3, ISLR2, PSPH, AFF1, DNTTIP2, LSM11, QTGAL,
TWF2, KLHDC2, ADORA2A, TMEM132A, FAM89A, DYNC2LI1, PHPT1, WDR45, SLMAP, PLA2G7, CPSF4L, ARHGAP42, ENTPD6, ATP5IF1, AMOTL1, OSBPL10, BASP1, STXBP5, KIF5B, CCDC62, DICER1, DOK4, MAST4, VAMP1, TFRC,
VAT1, AP4B1, RGS3, LRP10, SGTA, DEPP1, TNFRSF19, EIF4A2, DERA, HS3ST3A1, DROSHA, TMEM243, SYDE1, OGFOD1, CTSA, CCPG1, SYP, BIN1, FTO, GLS, ADAM15, THOC3, SLC25A20, FIZ1, LRP2BP,
PHGDH, PLXNA2, SCN4A, YAP1, ZIC3, WDR74, ROR1, PALM3, VILL, HNF4A, THRAP3, ERC1, CREM, KCTD21, QTMAN, COQ8A, FAM131A, ZNF474, TTC7B, LENG1, RFC3, ZNF180, GPR162, RPL19, CYB5R1,
NCF2, CYBA, CEP131, ZNF511, NTS, ZNF627, HMGXB3, SMG1, KBTBD6, PPP1R21, MAP3K8, TSEN54, EXOC1L, DDX39B, ECHDC1, CISD3, ZNF25, TRAF3, SCYL3, FHAD1, CEND1, DHDDS, LRIG1, FEZ2, ZFYVE16,
BAX, SNRNP200, IFT56, HSPBAP1, GOLGA7, ZNF799, SRSF3, RBM28, MADD, ZC3H4, IL19, FTH1, DLG3, TIPIN, CAPN2, FAM174B, SPN, DYNC1LI1, POU3F1, ADPGK, ACVR2A, PDCD7, TPD52L2, CEP126, TMA16,
GPBAR1, FOXO3, RPAP2, REEP6, SLC26A2, MFSD12, EIF3H, IFIT2, PIGBOS1, RPS15, FBXO8, CYP24A1, ZNF670-ZNF695, GSTO1, ZNF253, UBALD1, COPS7A, GRPEL1, CNIH2, TOP2B, NOL11, IPO9, SRBD1, FREM2, EXOC2,
CLDND1, PLPP6, NUDT16L1, HEXA, ZNF467, KLLN, DRC10, NUF2, CAVIN1, CES1, STIP1, PIGM, SUPT4H1, RFX8, PHLDA3, MATCAP2, TEX15, MGAT5, AKAP11, SCRIB, RECQL4, STAT1, EPOR, MTRES1, MXRA8,
ITGA5, TRAJ28, IFT27, TTLL11, TM2D2, FBXO42, ILK, OSR2, SLIT2, TMEM117, FNTA, PIK3R2, HENMT1, CBX8, WBP11, RDH11, EIF5A, KAT8, SLC27A2, NUCLEOLIN, IRF1, LITAF, RRAGB, PLXND1, STIM1,
ZNF439, CUX1, FMN1, TCF25, NDUFB9, RAB40C, RGS20, ZNF234, GATM, TBX3, TOP2A, ADAM17, SLC25A11, BRICD5, YWHAQ, PKN3, DNAI1, BNIP2, CLK4, TOR1A, ITGA8, GRID2IP, LMAN2L, HINT3, ABRACL,
CLRN1, PBDC1, CHAMP1, SAP30BP, NOCT, WDR75, CDK2, ANKRD28, SMPD1, FZD4, PER2, CDCA7, TPRG1, TMEM25, CBFA2T2, BKGD, HMGN2, BMP6, NEDD4, MPST, TBC1D23, ICE2, PTER, TRAJ23, NAPEPLD,
PREP, DMAP1, ANKRD35, DSE, MEIOB, IGHMBP2, SLC9A9, RPL24, RBX1, WDR38, C17orf75, HYDIN, ZSCAN23, TFB2M, NCOA6, TNFRSF12A, PCCB, SCIMP, DERL1, COQ9, ALDH1A1, SNX30, ANGPTL6, CXXC5, AGK,
KIAA1755, PIP4K2B, IGFLR1, BORCS5, COX7A2L, POLQ, BAK1, NUTF2, ABCB8, BRMS1L, MT-ND3, HM13, IKBKE, SCRN1, SOX7, MROH8, MICU2, ADAM22, KANTR, CXCR6, HBEGF, TCHP, ADNP2, ZNF823, ARL16,
JAG2, LDAF1, ZNF726, VAMP8, SNUPN, STX1A, P2RY10, CDC42EP2, TRIM24, RAG2, GHRL, ATP1A1, TBCC, NT5M, PARN, HSCB, CIMIP5, USP25, TBCB, ARHGDIB, NONO, RFXAP, ZNF141, SERINC3, KAT2A,
ZNF225, SEC31A, AMPD3, SAMM50, CPT1C, CECR2, SURF4, MYBL2, ZNF440, ZNF254, SERPINB8, DYM, CDK5RAP1, ERICH1, CREBL2, ADAD2, BICRA, FBXL19, HK1, ARFGAP3, SHBG, IMPA1, LYRM7, WIPI1, MX1,
ZNF649, ZBTB25, CD59, GAS2L3, ITPR1, STK40, ATOSA, RPL35A, ANKRD27, IGFL4, CDNF, CNOT7, ATF3, CACNB2, ITGAM, NREP, ZNF664, OTUB1, MAP3K7CL, TLX1, GPHRA, CASKIN1, APBB3, BPGM
